microRNA set: positive regulation of muscle cell differentiation (GO:0051149)
Species: Mus musculus
Database: miEAA, GO Annotations indirect mature

microRNAs (33):
mmu-miR-124-3p, mmu-miR-182-5p, mmu-miR-30c-5p, mmu-miR-465a-3p, mmu-let-7b-5p, mmu-miR-340-5p, mmu-miR-466h-5p, mmu-miR-1897-5p, mmu-miR-541-5p, mmu-miR-466i-5p, mmu-miR-465b-3p, mmu-miR-466j, mmu-miR-1949, mmu-miR-466n-5p, mmu-miR-466l-5p, mmu-miR-466k, mmu-miR-876-5p, mmu-miR-669m-5p, mmu-miR-149-5p, mmu-miR-466d-5p, mmu-miR-30a-5p, mmu-miR-211-5p, mmu-miR-129-5p, mmu-miR-465c-3p, mmu-miR-181a-5p,
mmu-miR-434-3p, mmu-miR-466m-5p, mmu-miR-30e-5p, mmu-miR-343, mmu-miR-19b-3p, mmu-miR-204-5p, mmu-miR-324-3p, mmu-miR-3961
